Disease: MEHMO syndrome
Species: Xenopus tropicalis
Database: Alliance of Genome Resources disease annotations
Description: A syndromic X-linked intellectual disability characterized by severe intellectual deficit, epilepsy, microcephaly, hypogenitalism and obesity with variable occurrence of growth delay and diabetes that has material basis in hemizygous mutation in the EIF2S3 gene on chromosome Xp22.
Identifier: DOID:0060801
Synonyms: Borck type of X-linked syndromic mental retardation; EIF2S3-RELATED CONDITION; MEHMO; mental retardation, epileptic seizures, hypogonadism and hypogenitalism, microcephaly, and obesity; MRXS20; MRXS25
Parent terms: is a syndromic X-linked intellectual disability; is a X-linked recessive disease; is a microcephaly; is a epilepsy; is a hypogonadism; is a syndrome; is a obesity
Evidence codes: IEA electronic annotation

Associated genes (1):
- eif2s3 (eukaryotic translation initiation factor 2 subunit gamma): implicated via orthology, IEA based on EIF2S3 (Hsa), GCD11 (Sce)
